# GIANT CELL ARTERITIS

Organism: Homo sapiens
Source: Enrichr library GWAS Catalog 2025
Set type: genes mapped to variants associated with a trait
Resource: https://www.ebi.ac.uk/gwas

Genes (9):
- HLA-B (major histocompatibility complex, class I, B)
- HLA-DQA1 (major histocompatibility complex, class II, DQ alpha 1)
- HLA-DQA2 (major histocompatibility complex, class II, DQ alpha 2)
- HLA-DRA (major histocompatibility complex, class II, DR alpha)
- HLA-DRB1 (major histocompatibility complex, class II, DR beta 1)
- LRRC32 (leucine rich repeat containing 32)
- P4HA2 (prolyl 4-hydroxylase subunit alpha 2)
- PLG (plasminogen)
- PTPN22 (protein tyrosine phosphatase non-receptor type 22)
